microRNA set: nuclear outer membrane-endoplasmic reticulum membrane network
Species: Homo sapiens
Database: miEAA, miRPathDB GO Cellular component mature

microRNAs (17):
- hsa-miR-1-3p
- hsa-miR-155-5p
- hsa-miR-1913
- hsa-miR-2110
- hsa-miR-30a-5p
- hsa-miR-324-3p
- hsa-miR-3616-3p
- hsa-miR-4271
- hsa-miR-4436b-3p
- hsa-miR-4725-3p
- hsa-miR-601
- hsa-miR-6165
- hsa-miR-6735-5p
- hsa-miR-6780b-5p
- hsa-miR-6810-5p
- hsa-miR-6850-3p
- hsa-miR-7-5p
